rock2
Homo sapiens, Harmonizome dataset GeneRIF Biological Term Annotations

Rho-associated, coiled-coil containing protein kinase 2. The protein encoded by this gene is a serine/threonine kinase that regulates cytokinesis, smooth muscle contraction, the formation of actin stress fibers and focal adhesions, and the activation of the c-fos serum response element. This protein, which is an isozyme of ROCK1 is a target for the small GTPase Rho. [provided by RefSeq, Jul 2008] (NCBI Entrez Gene Database, 9475)

Set type: biological term
Association: gene-biological term associations from literature-supported statements describing functions of genes
Measurement: association by literature curation

Genes (17):
- MIR124-1 (microRNA 124-1)
- RHOA (ras homolog family member A)
- MIR139 (microRNA 139)
- BRCA2 (BRCA2 DNA repair associated)
- CTNNB1 (catenin beta 1)
- ROCK1 (Rho associated coiled-coil containing protein kinase 1)
- APP (amyloid beta precursor protein)
- CD99 (CD99 molecule (Xg blood group))
- GSK3B (glycogen synthase kinase 3 beta)
- PLK1 (polo like kinase 1)
- RHOC (ras homolog family member C)
- MIR511 (microRNA 511)
- CDC25A (cell division cycle 25A)
- MMP2 (matrix metallopeptidase 2)
- SORL1 (sortilin related receptor 1)
- NPM1 (nucleophosmin 1)
- ROCK2 (Rho associated coiled-coil containing protein kinase 2)
